Organism: Mus musculus
Source: Mouse Genome Informatics, Mammalian Phenotype annotations of single-gene genotypes

Genes whose perturbation gives this phenotype (4):
- Aqp8 (aquaporin 8): Aqp8<tm1Ask>/Aqp8<tm1Ask> PMID:21117174
- Gpr149 (G protein-coupled receptor 149): Gpr149<tm1.1Zuk>/Gpr149<tm1.1Zuk> PMID:19887567
- Inha (inhibin alpha): Inha<em1Crah>/Inha<+> PMID:35255139
- Mir378b (microRNA 378b): Mir378b<em#Yoo>/Mir378b<em#Yoo> PMID:34067003

Phenotype: enhanced female fertility
increased physiological ability of a female organism to produce live offspring
Identifier: MP:0031424
Synonyms: increased female fertility
Parent terms: is a enhanced fertility
